Cell type: Lateral peripodial membrane, Eye
Species: Drosophila melanogaster
Database: singleCellBase
Papers: Identification of genomic enhancers through spatial integration of single-cell transcriptomics and epigenomics
Tissue: Eye

Markers, PMID 32431014 (1):
dpp
